microRNA set: positive regulation of pro-T cell differentiation (GO:2000176)
Species: Mus musculus
Database: miEAA, GO Annotations indirect mature

microRNAs (1):
mmu-miR-301b-3p
